Organism: Homo sapiens
Source: Harmonizome dataset GO Biological Process Annotations 2015
Set type: biological process

Genes (25):
- UGT1A1 (UDP glucuronosyltransferase family 1 member A1)
- UGT2B17 (UDP glucuronosyltransferase family 2 member B17)
- UGT2B28 (UDP glucuronosyltransferase family 2 member B28)
- SULT1B1 (sulfotransferase family 1B member 1)
- UGT2B4 (UDP glucuronosyltransferase family 2 member B4)
- UGT2B15 (UDP glucuronosyltransferase family 2 member B15)
- UGT1A7 (UDP glucuronosyltransferase family 1 member A7)
- UGT2B7 (UDP glucuronosyltransferase family 2 member B7)
- UGT2A3 (UDP glucuronosyltransferase family 2 member A3)
- UGT3A2 (UDP glycosyltransferase family 3 member A2)
- UGT1A10 (UDP glucuronosyltransferase family 1 member A10)
- CYP1A1 (cytochrome P450 family 1 subfamily A member 1)
- UGT8 (UDP glycosyltransferase 8)
- PPARGC1A (PPARG coactivator 1 alpha)
- UGT2B11 (UDP glucuronosyltransferase family 2 member B11)
- POR (cytochrome p450 oxidoreductase)
- UGT1A5 (UDP glucuronosyltransferase family 1 member A5)
- UGT1A6 (UDP glucuronosyltransferase family 1 member A6)
- UGT1A4 (UDP glucuronosyltransferase family 1 member A4)
- UGT1A8 (UDP glucuronosyltransferase family 1 member A8)
- UGT1A9 (UDP glucuronosyltransferase family 1 member A9)
- UGT1A3 (UDP glucuronosyltransferase family 1 member A3)
- UGT3A1 (UDP glycosyltransferase family 3 member A1)
- SULT1A1 (sulfotransferase family 1A member 1)
- UGT2B10 (UDP glucuronosyltransferase family 2 member B10)

Set: flavonoid metabolic process
The chemical reactions and pathways involving flavonoids, a group of water-soluble phenolic derivatives containing a flavan skeleton including flavones, flavonols and flavanoids, and anthocyanins. (Gene Ontology, GO_0009812)
Link: http://amigo.geneontology.org/amigo/term/GO:0009812
